# mRNA_PRDM14_20953172

Organism: Homo sapiens
Source: Harmonizome dataset ESCAPE Omics Signatures of Genes and Proteins for Stem Cells
Set type: PubMedID
Association: gene-PubMedID associations by PubMedID of publication reporting gene signature
Measurement: association by data aggregation

Positive association (352):
POLD3, DNMT1, KMT5B, TMEM256, GLDC, TUBE1, LAMA3, HMG20A, TMEM144, LYPD6, POLR3GL, BNC2, SNTB1, CD40, CHCHD3, VARS1, HSD17B4, CA4, MPPED2, TFRC, ANGPT1, ZNF660, ZFP90, TSN, TRAF2,
SALL3, SUOX, PLXDC2, SSH3, HAS2, METTL16, LMO3, RESF1, HMMR, PLGRKT, MRPS28, PBX1, APC, ZNF675, DHX30, TIPIN, LAPTM4B, IER3IP1, MTX2, TRERF1, ZCWPW1, INAVA, FZD5, ZNF219, MMP25,
SULF1, RAD1, PKP4, CWC27, TMT1A, ZSCAN2, ATP1B2, ACTL6A, LHFPL4, FABP6, GDF11, NPTX1, RUNX1T1, ATP4A, CDCA4, HEY1, MTA3, FANCL, CDCA7, MAP7, MYO5A, ZNF341, PCCA, CCNE2, LRAT,
MMAA, MFNG, EIF4A3, DAAM1, RASL11B, TLN2, CLYBL, ZMYND8, RBMS1, SOX2, POU5F1, MYO5C, ADIPOR2, ANO10, SEMG1, TBC1D8, SNCAIP, PTCH1, IQCE, IQGAP2, BDH1, SLCO4C1, POU2F1, TARBP1, PPM1H,
GNG2, EPB41L2, LARS2, TBC1D16, BRINP1, SOHLH2, DDX43, RING1, HERC1, ZFP37, SEMA5B, INTS10, RSF1, AQP2, XYLT1, RAB37, DSCAML1, ARV1, FOS, KHDRBS1, CCNYL1, TRAPPC8, YTHDF2, BST2, PHLPP1,
CRLF1, UPK1A, SNRNP70, IGDCC3, CAB39L, C12orf43, PHLDB2, SH2D4B, LSM6, MTIF3, NLGN1, PHF14, GRM4, PRDM14, ACSS2, SREK1, ZNF74, ETV4, PANK2, ARHGAP8, SLC25A13, WBP4, ZNF649, WDR72, NOLC1,
BMS1, CCDC28B, CRYBA4, DHX35, NLN, NASP, PRKCB, TRIM71, PITX2, PLCH1, AFG3L2, JADE1, ERMARD, MVB12A, RIT2, PPFIBP2, MSC, ORAI3, SEPHS1, GABRG2, TTC4, HOXB1, NFATC1, CPSF6, CRIPTO,
GPC3, AGK, STAP2, EFHC2, BCL9, ZNF429, TNS3, SOX4, ZCCHC3, PGM1, SLC35D3, INTS3, GOLM1, BAG6, PSME4, COMTD1, TBC1D31, ACADSB, RBM17, KDM2B, GSE1, RALY, SH3BGRL2, SPHK2, KCNQ1,
SEMA4A, ERICH1, RTN4IP1, B4GALT6, MYCN, WDR25, KDM4C, ITPK1, SLC44A3, ART3, PREX2, HDGF, ACTL6B, RND2, LRFN5, JARID2, HDHD5, GRHL2, CFAP298, ALDH1A1, UBE2G1, ADAMTSL1, DLG2, WDR59, MYO3A,
KDF1, GPATCH2L, BCL11A, LRRC2, HPS5, PIAS2, EVA1C, SLX4IP, PDZRN3, SLC29A3, RBM23, NICN1, ST6GALNAC6, NUCLEOLIN, PDCD5, MAT2B, UGDH, USP44, FOXD3, CPS1, CDC50B, SRBD1, ZNF607, SLC39A8, CMSS1,
RCOR2, MFAP3L, SMAD6, SCG5, AXIN2, P3H2, CRACR2B, RASAL2, AKR1A1, SP8, GSTZ1, STMN1, CD247, ARRB1, NOSTRIN, GTF3C4, THOC1, SEPTIN9, FOXO1, ANOS1, SNX13, FLAD1, RFC3, BMPR1A, PPARGC1B,
KCND2, BTBD16, PCMTD2, NLK, CDC25A, ZCCHC7, NOL11, BEND4, SORL1, TRIM9, TDRD3, VRTN, ICA1, TAF15, ZNF23, SEPTIN11, NECTIN1, DET1, SRF, PPP2R2B, NSUN6, SASH1, FAM117B, ABHD17C, FOXO4,
SOX13, NOC4L, ITPR2, SVOPL, CACHD1, FREM2, TIPRL, VPS52, CCP110, WWC1, GRPEL1, ABHD12B, RPS7, ZMYM6, LYRM2, KIRREL2, CAMK1D, WNT3A, TCF7L1, HSD17B8, ERCC6, LRBA, PRRT3, AUTS2, ZBTB14,
NMU, ROR1, LRP2, GDF3, GMPPA, E2F3, SLC7A2, LIN28A, SKA2, TGIF2, CD1D, FABP3, SP3, MSRA, SPIRE2, SP110, FAM110D, TYMSOS, HOOK2, MYO10, FBXL6, CHST9, SALL2, TTI1, MRPL40,
BCOR, CDA

Negative association (517):
TMOD3, SLC1A4, PPARG, BMP4, BTG2, CCNG2, HP1BP3, MEIS1, LMAN2L, MN1, DDR1, PTK2, RHOB, CALCA, LYL1, RNF4, KLF13, LHX2, RAPH1, STX12, MAPKAPK2, ID3, ADIRF, MTMR3, RNF130,
CANT1, FOXK1, SLC9D1, ASS1, UFM1, IQCK, USP3, SMAD5, STON1, HERPUD1, GNA14, IER5L, CRIP1, DIP2C, PRDM8, GPC1, COTL1, RRAS, ZDHHC14, CEBPG, ZFR, PARP3, CDH13, HES2, SNAP25,
GTF2IRD2B, GPC6, BCL7C, PARVA, PHF21A, IGFBP5, OLIG2, COL9A2, PAPPA, PMP22, TOMM34, CCDC50, SORCS1, BCAR3, F13A1, CDC42BPA, SSR2, GOLGA8B, CDYL, TCF12, PNMA2, NCOA6, NUMB, HS6ST2, PLAC8,
ADCY9, EXT1, NENF, IGFBP2, AMOT, CLDN6, WNT5B, CDH10, S100A6, TCEAL9, CRK, NTNG1, EFNB1, DR1, RRAGD, PURA, TSPAN9, GGH, HIVEP1, TSPAN14, SLC35C1, SH3GL3, XKR4, EFHD1, IL1RAPL1,
LIMS2, MICAL2, B4GALT1, ANXA11, EMILIN2, ZHX2, VPS37B, AKAP13, LPP, TMEM41A, TRIP4, SPP1, CORO2B, BACH2, ATP2B4, ACTN1, AATF, MACROH2A2, LAMC1, ASIC2, PLEKHG3, CAPN2, CTBS, SPRYD3, P2RX4,
ALPK2, FLRT2, PMAIP1, SOCS3, RUNX3, AIG1, IGF1R, OSBPL6, DOCK3, MMP2, MEIS2, TMEM123, CD58, MAGED1, FGF1, CPQ, RALA, ANGPT2, PPP1R14C, KIF5B, FOSL2, SMAD3, GDPD5, TBC1D19, COL1A2,
NFKB2, CSMD2, YWHAQ, NUAK1, LHX1, RHEB, SOCS5, F2RL1, SLC35B3, SFRP1, CCDC126, TNFRSF19, CTSV, FNBP1, MERTK, ATN1, USP53, ETV5, DDAH1, GJB2, SH3GL1, GRHL3, NT5C2, ARHGAP21, CAP2,
TNFRSF21, BMAL1, RGS9, MAP4K4, GALNT10, WEE1, LEMD2, DLX5, PCDH19, MEX3B, MIEF1, BCL2L1, BPTF, ANXA3, ROR2, SH3BGRL3, C6orf15, TRIO, CES1, CMBL, INTS7, TXNRD1, TACSTD2, CAMK2N1, FSCN1,
STK24, PACS1, PRKCH, CCDC92, KCTD10, PHF19, FYN, BMF, MTA2, NKTR, LSAMP, GLIPR1L1, EEF1G, ODF2L, FOXP4, PARP6, SCUBE3, JUP, SPON1, LHFPL6, ARF5, PTHLH, SMYD3, THRA, TBL2,
GFOD1, UBE2E2, TGFA, RTL5, RUNX1, GSN, GCH1, ARHGEF17, EFNB2, BCAT2, RAB25, MCU, MEF2D, COL4A1, SOAT1, PAG1, TRAF5, PXN, HAPSTR1, CDX1, RARA, TSPAN18, MAST4, CUEDC1, JAG1,
SVIL, ACOX3, CNN2, DDAH2, CDC42EP3, SGPL1, UBE2J1, TANC1, LCOR, SCHIP1, MAFB, NOX4, KMT2E, YWHAZ, DHX32, SLC4A2, DACH1, RAPGEF1, SLC66A2, MYH9, CSAD, RAB31, HKDC1, PIGG, BCAS4,
FOXA1, SBF2, PLD1, CADM4, COL4A6, SNX2, SLC35D1, DNAJB5, MAP3K7, ABHD10, TMEM41B, TMEM88, FAM24B, BDNF, TIMP3, ACVR1B, SIRPA, PTPRM, CDCP1, RRAS2, SPRED2, MGST3, SPAG1, GFRA1, TCEA3,
DERA, PIGH, ZNF532, SULF2, SUPT3H, ENDOD1, CHST7, SLC35F2, DACT1, LIMS1, CAVIN1, TBC1D9, EDEM1, CLDN11, CPNE4, SERPINB8, RAI1, SERTAD2, PPP1R14A, UNC5B, S100A11, ANXA2, BASP1, SPCS3, DLGAP4,
ADCY6, COG5, PLAUR, NBPF3, TBC1D20, TNFRSF10B, ELL2, IL1RAP, PTPN14, MACF1, ZNF154, CPEB4, PHC2, CNTNAP2, KCNK1, S100A16, PTK7, DUSP12, TSPAN5, ARHGEF2, DENND1A, MCTP1, IRS1, PKM, BIN1,
AFF3, FBN2, PALLD, MPZL1, FBXW7, GJA3, CNOT6, DYSF, EGLN1, COBL, CNTNAP1, COL4A2, CYP1B1, ACTR3, PTP4A2, ANK1, TTC3, RHOBTB3, RNF24, ARID5A, SFXN5, CDC42EP4, TSC22D4, SIPA1L2, CCKBR,
GAD1, GPRC5C, HERC4, PRICKLE2, FOXD1, STARD13, TEAD3, NANOS3, CHD9, CYP26B1, TSPAN15, CERS6, FZD2, GABBR2, ASXL1, ADAMTS9, CAP1, CLASP2, SMYD2, ANP32B, SLC15A4, SH3RF2, KCNMA1, TNS1, DENND6A,
CDK6, NDFIP1, RTN4, CTTN, CSTPP1, ABHD14A, TOX3, IFT22, TLN1, CDC42EP1, SLC35F3, CPXM2, SEMA3C, PPFIBP1, RGS16, MAMDC2, SLC7A5, SLC29A4, MSX1, GPR87, RGS20, UHRF2, NRP2, FOSL1, GLRX2,
CDKN2A, NBPF20, LCP1, PRKCA, PICALM, GPC4, MYO1D, EFNA1, ARHGEF6, GNG3, GAB2, NBPF1, ARHGAP30, RBM24, DCTN5, KCTD20, EMD, UNC5A, KCTD1, SRGAP1, KMT5A, COLGALT1, CALN1, COLGALT2, MBNL2,
OLFML3, SERAC1, TMEM14A, DUSP10, SYT7, APCDD1, DNAAF9, CDC25B, CALD1, ANKRD1, SFN, KLF9, UBE2H, CLDN3, IGF2R, NBPF10, TIGAR, CDH2, UAP1L1, GBF1, DPF3, HMGA2, HCK, CAMK2D, ARID3A,
PKNOX2, ITFG1, CSK, AVEN, ADAM17, DNAJC15, ALDH1A3, HHAT, ACADL, PDE4D, IER5, ADAMTS5, DYM, STEAP3, ITGA5, TRH, ARID5B, HIPK2, PHGDH, CST1, RAB11A, ARAF, RHOG, ITGA11, GOT1,
RFFL, RP9, TRIM44, MYL7, CACNA2D3, PPARGC1A, NECAP2, NUAK2, HSF2BP, CDS2, ANTXR2, MACROH2A1, TTYH3, PATJ, STARD3, HACD2, MAN1B1

Study: PMID:20953172
